Organism: Homo sapiens
Source: Enrichr library ARCHS4 TFs Coexp
Set type: genes whose expression correlates most with the named gene across public RNA-seq samples
Resource: http://amp.pharm.mssm.edu/archs4

Genes (299):
LSM4, BOP1, ZBTB22, CLTA, ZNRF2P2, GNB2, CIZ1, ATP6AP1, FASTK, PRELID1, TRAPPC5, TAF6L, BTBD2, CHMP1A, SCAF1, C1QBP, GRWD1, PTPN23, FZR1, GTF2H4, POLD2, SHKBP1, PPP1R12C, IMPDH1, CPTP,
DAPK3, RBM14, MRPL12, DCAF13P2, MGAT2, RPUSD1, LRRC47, CHERP, URM1, FADD, TUFM, PPP1R9B, WASH2P, CCDC124, RPS6KB2, MRPS34, PCNX3, STUB1, EEF1D, RHOT2, SCAP, SLC27A4, CLPTM1, NEURL4, VAC14,
ERF, NLRX1, HSPBP1, PPP1R35, TMEM129, PIM3, MED25, POLRMT, RBM42, CCDC106, ATP13A1, RAI1, TRABD, SLC39A3, RIPOR1, ARMC6, ZNF768, TMEM250, NCLN, SLC52A2, BSG, CFAP410, RAB5C, SORBS3, AURKAIP1,
NR1H2, DPP7, KLHDC3, DYNC2I2, ABCD1, TMUB1, DDX54, ATAD3A, NACC1, MBOAT7, TMEM102, ARF5, PFKL, ELK1, SGTA, EIF4H, FAAP100, ARMC5, CLUH, VPS51, TOMM40, TMEM184B, SLC2A4RG, ADRM1, RAB11B,
POLR2E, SLX9, PRXL2B, NOP53, DRAP1, MARK2, SART1, TELO2, BBLN, CFL1, RELA, RAB35, RIC8A, NUCB1, CORO1B, PRMT1, VARS1, CAPN1, SRM, MRPL4, NCOR2, B3GAT3, SPATA2L, YKT6, ARF1,
DCAF15, TMEM259, POLDIP2, INTS1, ADAM15, SMARCB1, UBALD1, ATP6V0C, HGS, ARHGDIA, RBM10, TP53I13, PPDPF, STX10, SLC33A2, NELFB, ZYX, MYDGF, RALY, CYC1, DHX34, CCDC71, MRPL41, SLC4A2, VPS18,
MANSC4, HMG20B, TMED9, FAM89B, TWF2, PPP2R1A, GPAA1, LZTS2, PNPLA6, ATP5F1D, EMD, PEX14, KEAP1, PDLIM7, SYNGR2, PTBP1, NPEPL1, REXO1, PTGES2, NME4, ZBTB45P1, CYBA, ZNF865, DLGAP4, PUF60,
USP19, FCF1P1, SHARPIN, LRFN4, PIN1, PPP4C, AKT1S1, MED16, NAPRT, TRMT61A, AC027682.1, CDC37, RNH1, HSF1, SLC75A1, SPNS1, AP2M1, RAB1B, CENPB, SZRD1, NAA60, TRAF7, STRN4, C6orf47, FARSA,
FAM174C, WDR24, MAP1S, AP1S1, PKN1, GTPBP6, ISOC2, THOP1, EIF3G, MAP3K11, DUS3L, GRINA, MLF2, XAB2, IMP3, SIX5, FPGS, RRP9, COPE, IRF2BP1, CLCN7, SPSB3, DGCR2, PLEKHO1, ARL6IP4,
FBXW5, PRPF31, E2F4, CHLSN, SGSM3, ADISSP, WDR18, AC093724.2, RPS6KA4, PRCC, SLC35B2, MRPS2, PRR12, PIK3R2, PES1, CNOT3, UBE2M, RAVER1, REEP4, CHTF8, SCAND1, TSPO, RP11-343C2.11, PCED1A, AP1B1,
ABHD8, SAFB, ZNF205, FBXL19, TRMT2A, PML, PPP6R1, PSMD3, SCYL1, JOSD2, TMEM121, ABHD16B, AMDHD2, AP5Z1, TSSC4, RNF126, CDK16, SF3A2, KCNN4, ANAPC2, UBE2J2, KAT5, EDC4, ZNF593, GJD3,
MTCH1, KLC2, MAZ, OR2C3, DOHH, EIF5A, TBC1D17, EGLN2, SDF4, CCDC85B, SF3B4, TMEM160, SHISA5, NFKBIL1, ZNF787, USP5, ME3, FAM234A, ZC3H3, ZNF777, BAHD1, KLF16, SCRIB, RABAC1

Gene set: ZBTB45 human tf ARCHS4 coexpression
